Organism: Aspergillus nidulans FGSC A4
Source: Gene Ontology annotations
Aspect: biological process
Evidence codes: IEA electronic annotation

Genes annotated directly (2):
- pre2: involved in, IEA
- pre9: involved in, IEA

GO term: proteasome core complex assembly
The aggregation, arrangement and bonding together of a mature, active 20S proteasome core particle complex that does not contain any regulatory particles.
Identifier: GO:0080129
Synonyms: 20S proteasome assembly
Parent terms: is a proteasome assembly
